GO term: slow-twitch skeletal muscle fiber contraction
Species: Rattus norvegicus
Database: Gene Ontology annotations
Description: A process in which force is generated within slow-twitch skeletal muscle tissue, resulting in a change in muscle geometry. Force generation involves a chemo-mechanical energy conversion step that is carried out by the actin/myosin complex activity, which generates force through ATP hydrolysis. The slow-twitch skeletal muscle is characterized by slow time parameters, low force development and resistance to fatigue.
Identifier: GO:0031444
Synonyms: slow-twitch skeletal muscle fibre contraction
Parent terms: is a twitch skeletal muscle contraction
Aspect: biological process
Evidence codes: IBA biological aspect of ancestor; IDA direct assay; IEP expression pattern

Genes annotated directly (2):
- Mb (myoglobin): involved in, IEP PMID:15981298
- Tnnt1 (troponin T1, slow skeletal type): involved in, IDA PMID:15788488; IBA
